# sphingosine CTD 00006772

Organism: Homo sapiens
Source: Enrichr library DSigDB
Set type: genes related to a drug: targets, kinase assay hits, perturbation signatures and literature links
Resource: http://tanlab.ucdenver.edu/DSigDB/DSigDBv1.0/

Genes (11):
- APAF1 (apoptotic peptidase activating factor 1)
- CCR6 (C-C motif chemokine receptor 6)
- COPS5 (COP9 signalosome subunit 5)
- CYP17A1 (cytochrome P450 family 17 subfamily A member 1)
- GNA15 (G protein subunit alpha 15)
- KCNQ1 (potassium voltage-gated channel subfamily Q member 1)
- RAD52 (RAD52 DNA repair protein)
- TAAR1 (trace amine associated receptor 1)
- TDP1 (tyrosyl-DNA phosphodiesterase 1)
- TNFRSF10B (TNF receptor superfamily member 10b)
- UBE2N (ubiquitin conjugating enzyme E2 N)
